# TG(20:4(5Z,8Z,11Z,14Z)/18:3(6Z,9Z,12Z)/18:4(6Z,9Z,12Z,15Z))

Organism: Homo sapiens
Source: Harmonizome dataset HMDB Metabolites of Enzymes
Set type: metabolite
Association: protein-metabolite associations by manual literature curation
Measurement: association by literature curation

Genes (34):
- LIPG (lipase G, endothelial type)
- APOB (apolipoprotein B)
- LPL (lipoprotein lipase)
- MGLL (monoglyceride lipase)
- CETP (cholesteryl ester transfer protein)
- APOA4 (apolipoprotein A4)
- DGAT2 (diacylglycerol O-acyltransferase 2)
- PNLIPRP2 (pancreatic lipase related protein 2 (gene/pseudogene))
- MOGAT3 (monoacylglycerol O-acyltransferase 3)
- CPT1A (carnitine palmitoyltransferase 1A)
- PNPLA3 (patatin like domain 3, 1-acylglycerol-3-phosphate O-acyltransferase)
- CES1 (carboxylesterase 1)
- APOE (apolipoprotein E)
- LIPA (lipase A, lysosomal acid type)
- APOC3 (apolipoprotein C3)
- PNPLA4 (patatin like domain 4, phospholipase and triacylglycerol lipase)
- LIPF (lipase F, gastric type)
- DGAT1 (diacylglycerol O-acyltransferase 1)
- LIPC (lipase C, hepatic type)
- APOA1 (apolipoprotein A1)
- SLC27A1 (solute carrier family 27 member 1)
- MOGAT1 (monoacylglycerol O-acyltransferase 1)
- MOGAT2 (monoacylglycerol O-acyltransferase 2)
- CPT2 (carnitine palmitoyltransferase 2)
- CEL (carboxyl ester lipase)
- CD36 (CD36 molecule (CD36 blood group))
- APOA5 (apolipoprotein A5)
- PNLIPRP1 (pancreatic lipase related protein 1)
- MTTP (microsomal triglyceride transfer protein)
- PLB1 (phospholipase B1)
- PNLIP (pancreatic lipase)
- LIPE (lipase E, hormone sensitive type)
- P4HB (prolyl 4-hydroxylase subunit beta)
- CPT1B (carnitine palmitoyltransferase 1B)

Link: http://www.hmdb.ca/metabolites/HMDB54193
